Organism: Homo sapiens
Source: DisGeNET, curated associations
Class: Congenital Abnormality

Associated genes (5):
- AQP1 (aquaporin 1 (Colton blood group)): score 0.30; CTD; 1 papers
- CFTR (CF transmembrane conductance regulator): score 0.30; CTD; 1 papers
- PKHD1 (PKHD1 ciliary IPT domain containing fibrocystin/polyductin): score 0.30; CTD; 1 papers
- SCT (secretin): score 0.30; CTD; 1 papers
- SLC4A2 (solute carrier family 4 member 2): score 0.30; CTD; 1 papers

Disease: Choledochal Cyst, Type II
UMLS: C1257796
